SETDB2 (SET domain bifurcated histone lysine methyltransferase 2)
Homo sapiens, ChEA3 tissue library, breast

Content: genes co-expressed with the factor in samples of this tissue

Co-expressed genes (300):
NANOG, FAM221A, DLEU1, ZNF567, RPS6P20, IDO2, ZNF283, ZNF483, ZNF791, ZNF321P, RNF125, HAMP, ZNF726, AP006285.1, AP006285.2, RP11-307A17.2, ABHD18, PRR23C, ACTG1P9, DAPK2, MAP3K15, OLA1P2, PAPOLG, DEPDC4, ZBTB25,
TAF8, LINC02210, ZNF683, ZBTB8B, BRDT, HSCB, CFAP97D1, NMNAT1, SLC26A8, ASPA, CD3G, PLA2G4C, ABCB5, C2orf81, LILRA5, FUT1, RP4-701O16.5, LRRC19, ST8SIA5, MRLN, ARHGAP42P5, NDE1P2, SEC14L6, XXBAC-BCX105G6.12, RP11-58E21.1,
CEP112, TMEM68, TSLIG3C, ZNF596, KLHDC1, ZNF556, SENP7, NAP1L6P, FCAR, PABIR3, CLLU1, FAM221B, CA5A, POLK, TVP23C, RP11-809N15.3, NIM1K, CLNK, RP11-1016B18.1, OR7D2, ZFP14, GTPBP10, DACT3, AFMID, RP11-820K3.3,
DUSP19, AICDA, RP11-648O15.1, ZNF383, ZNF619, ZNF430, PSPN, ATCAY, DRAXIN, C8orf74, ZNF397, MSANTD1, FBXW10, POU5F1B, ZSCAN12, RP11-551L14.4, RP11-124D2.7, ATF7IP2, CTD-2245F17.3, ATP1A4, AIRE, SLC35E3, CNR2, ZNF665, ZNF345,
SLC71A3P, DUSP28, TCEANC2, RP11-111M22.2, PCDH11Y, DDX25, ACSBG1, ZNF396, TSSC2, ZNF549, TYW5, RP5-1198O20.5, HOPX, ZNF546, CRIPTO, TLR7, TCF23, TANGO2, CCDC32, KCTD19, DDX50P1, CCDC163, HTR3B, ARL5C, GEMIN6,
LRRC57, MYT1L, CIBAR1P2, MTCO1P25, UQCRHL, LAIR1, AL354828.2, PSMD10P2, RP11-849H4.2, GIMAP1, C17orf75, SAR1B, CROCCP3, ASB11, RP11-586D19.1, NIBAN3, SMIM31, SFI1, AC063976.7, C2orf92, TMEM266, RP11-226E21.4, ATP6AP1L, VSIG1, TNFRSF9,
SLC36A2, ENPP6, CCDC158, RP1-296G17.3, CTD-2006C1.13, AC016712.1, SUZ12P1, PRND, MORN3, SLC24A4, CA14, CTD-2568A17.1, LCA5L, CSF2RA, MOBP, RP11-266L9.1, MS4A10, UBTFL11, FRRS1L, CCL16, ABRAXAS1, RPL23AP87, WHAMM, RP11-617J18.1, SPACA6,
SNX18P14, IZUMO1, RP11-44F14.1, AC074019.2, UBE2L5, IL10, ZNF891, GVQW1, LRMDA, AKR7L, ZNF716, SCML4, RP11-644F5.10, ZNF253, HYKK, SLC16A10, CD160, TRMT9B, CA5B, RASGRP3, AS3MT, XPNPEP3, BNIP3P28, LRRC2, ZNF844,
FOXL2NB, ELOCP33, CCR4, ZNF583, IGHVII-20-3, SLC19A4P, MYL10, ZNF329, ZNF713, INPP5B, GPR82, TIMM23B, AKAP5, DIRAS2, CASP16P, RGR, CTD-2192J16.17, UNC13C, AC110926.4, RAD51D, NPFFR1, THAP6, RNASEL, RCSD1, RP11-567M21.3,
AMDHD1, CYP20A1, APOBEC3D, AP4S1, DRC8, RP11-153M7.3, TMEM236, HELB, C2CD3, MTO1, MIR9-1HG, RFTN2, ACBD7, PEAK1, DISC1, RPL23AP53, AC025335.1, RP5-961K14.2, VAV1, STARD9, ZNF506, SNX29P2, HAP1, NLRP12, CRYZL1,
CLCN3P1, DCDC1, PKD2L2, LMNTD1, HINFP, PRDM7, RP11-365F18.3, CTC-539A10.7, ADGRD2, INSL6, ZNF429, GCNT3, LRRC37A5P, METTL2B, RPS6KA5, ZNF490, BBS5, ECD, PIGB, ZNF724, UTS2B, FAM9B, ZNF566, GSG1, OPRD1,
ANKRD44, SAG, RP11-460G11.2, LRRC34, RP11-208P4.1, TERB1, RP11-429P3.2, DHODH, PRKY, SSBP2, ZNF554, ALG14, GTF2IRD2, NOTO, SCIMP, RP11-339B9.1, MDS2, ZNF674, LYRM7, CTD-2554C21.2, CCDC125, HSPE1P10, SCN3B, ZNF519, AC136289.1
